Organism: Mus musculus
Source: miEAA, NPInter precursor

microRNAs (1):
- mmu-mir-122

microRNA set: NONMMUG003479
